Trimethylaminuria
Homo sapiens, Harmonizome dataset DISEASES Text-mining Gene-Disease Association Evidence Scores 2025

Increased concentration of trimethylamine in the urine. (Human Phenotype Ontology, HP_0003614)

Set type: disease
Association: gene-disease associations from automated text-mining of biomedical literature
Measurement: association by text-mining

Genes (65):
- FMO3 (flavin containing dimethylaniline monoxygenase 3)
- CUTC (cutC copper transporter)
- TAAR5 (trace amine associated receptor 5)
- FMO1 (flavin containing dimethylaniline monoxygenase 1)
- FMO2 (flavin containing dimethylaniline monoxygenase 2)
- FMO4 (flavin containing dimethylaniline monoxygenase 4)
- FMO5 (flavin containing dimethylaniline monoxygenase 5)
- NR1H4 (nuclear receptor subfamily 1 group H member 4)
- PYROXD2 (pyridine nucleotide-disulphide oxidoreductase domain 2)
- CYP7A1 (cytochrome P450 family 7 subfamily A member 1)
- DMGDH (dimethylglycine dehydrogenase)
- CHDH (choline dehydrogenase)
- SLC30A7 (solute carrier family 30 member 7)
- TAAR8 (trace amine associated receptor 8)
- OR51S1 (olfactory receptor family 51 subfamily S member 1)
- BHMT (betaine--homocysteine S-methyltransferase)
- SLC22A2 (solute carrier family 22 member 2)
- TAAR2 (trace amine associated receptor 2)
- TAAR9 (trace amine associated receptor 9)
- SCARB1 (scavenger receptor class B member 1)
- SCARB2 (scavenger receptor class B member 2)
- TMEM201 (transmembrane protein 201)
- CD36 (CD36 molecule (CD36 blood group))
- BBOX1 (gamma-butyrobetaine hydroxylase 1)
- APOE (apolipoprotein E)
- PCDHA13 (protocadherin alpha 13)
- ABCG5 (ATP binding cassette subfamily G member 5)
- PEMT (phosphatidylethanolamine N-methyltransferase)
- CYP27A1 (cytochrome P450 family 27 subfamily A member 1)
- OR14C36 (olfactory receptor family 14 subfamily C member 36)
- SLCO4A1 (solute carrier organic anion transporter family member 4A1)
- OR1E1 (olfactory receptor family 1 subfamily E member 1)
- TAAR6 (trace amine associated receptor 6)
- OR2M7 (olfactory receptor family 2 subfamily M member 7)
- SLCO1C1 (solute carrier organic anion transporter family member 1C1)
- OR5A1 (olfactory receptor family 5 subfamily A member 1)
- XPR1 (xenotropic and polytropic retrovirus receptor 1)
- CYP2A6 (cytochrome P450 family 2 subfamily A member 6)
- NPC1L1 (NPC1 like intracellular cholesterol transporter 1)
- EYA3 (EYA transcriptional coactivator and phosphatase 3)
- TAAR1 (trace amine associated receptor 1)
- SLC10A1 (solute carrier family 10 member 1)
- BCO2 (beta-carotene oxygenase 2)
- CWC15 (CWC15 spliceosome associated protein)
- CYP2B6 (cytochrome P450 family 2 subfamily B member 6)
- PPIG (peptidylprolyl isomerase G)
- LDLR (low density lipoprotein receptor)
- SELENBP1 (selenium binding protein 1)
- CYP2E1 (cytochrome P450 family 2 subfamily E member 1)
- ABCC11 (ATP binding cassette subfamily C member 11)
- SRA1 (steroid receptor RNA activator 1)
- CHKA (choline kinase alpha)
- DENND4B (DENN domain containing 4B)
- AHR (aryl hydrocarbon receptor)
- SLCO1A2 (solute carrier organic anion transporter family member 1A2)
- OR51E1 (olfactory receptor family 51 subfamily E member 1)
- AMPD3 (adenosine monophosphate deaminase 3)
- DUS3L (dihydrouridine synthase 3 like)
- TBC1D30 (TBC1 domain family member 30)
- IVD (isovaleryl-CoA dehydrogenase)
- ACSS3 (acyl-CoA synthetase short chain family member 3)
- DUS1L (dihydrouridine synthase 1 like)
- SOD2 (superoxide dismutase 2)
- NLRP3 (NLR family pyrin domain containing 3)
- C4A (complement C4A (Chido/Rodgers blood group))
